Organism: Homo sapiens
Source: DisGeNET, all sources
Class: Sign or Symptom

Score below 0.1, mostly text-mined (17):
BRCA1 ESR1 ESR2 CYP1B1 CYP17A1 AMH AR BRCA2 CSTA CYP2D6 CYP19A1 FLNA FSHMD1A GCLC BRD2 UGCG DNPH1

Disease: Menopausal symptom
UMLS: C0236075
